# eRF1 methyltransferase complex

Organism: Mus musculus
Source: Gene Ontology annotations
Aspect: cellular component
Evidence codes: IBA biological aspect of ancestor

A protein complex required for the methylation of a glutamine (Gln) residue in the protein release factor eRF1. In S. cerevisiae, this complex consists of at least Trm112p and Mtq2p.

Genes annotated directly (1):
- Hemk2 (HemK methyltransferase 2, ETF1 glutamine and histone H4 lysine): part of, IBA

Identifier: GO:0035657
Synonyms: eRF1 MTase complex
Parent terms: is a methyltransferase complex
